Organism: Homo sapiens
Source: miEAA, miRTarBase mature

microRNAs (53):
hsa-let-7b-5p hsa-miR-1-3p hsa-miR-103a-2-5p hsa-miR-1206 hsa-miR-1277-5p hsa-miR-1297 hsa-miR-1305 hsa-miR-153-5p hsa-miR-155-5p hsa-miR-181b-5p hsa-miR-186-5p hsa-miR-190a-3p hsa-miR-200c-3p hsa-miR-203a-3p hsa-miR-2053 hsa-miR-26a-5p hsa-miR-26b-3p hsa-miR-26b-5p hsa-miR-302c-5p hsa-miR-3064-3p hsa-miR-30a-5p hsa-miR-30b-5p hsa-miR-30c-5p hsa-miR-30d-5p hsa-miR-30e-5p
hsa-miR-3133 hsa-miR-3182 hsa-miR-329-3p hsa-miR-335-3p hsa-miR-33a-3p hsa-miR-362-3p hsa-miR-3941 hsa-miR-425-5p hsa-miR-4465 hsa-miR-4495 hsa-miR-4652-3p hsa-miR-4715-3p hsa-miR-4776-3p hsa-miR-4789-3p hsa-miR-4789-5p hsa-miR-498-5p hsa-miR-5007-3p hsa-miR-5011-5p hsa-miR-5585-3p hsa-miR-5680 hsa-miR-5683 hsa-miR-5697 hsa-miR-586 hsa-miR-603 hsa-miR-6740-3p
hsa-miR-6853-3p hsa-miR-7844-5p hsa-miR-8485

microRNA set: PDCD10
